Phenotype: granulocyte
Species: Danio rerio
Database: ZFIN single-gene phenotypes, by affected structure or process
Description: A leukocyte with abundant granules in the cytoplasm.
Identifier: ZFA:0009048
Synonyms: granulocytes
Parent terms: is a myeloid leukocyte
Child terms with annotated genes: neutrophil (126)
Aspect: zebrafish anatomy

Genes whose perturbation gives this phenotype (31):
- unm_t30851: (spatial pattern) unm_t30851<t30851> (TU) ZDB-PUB-060606-1
- unm_t30907: (decreased amount) unm_t30907<t30907> (TU) ZDB-PUB-060606-1
- sbds (SBDS ribosome maturation factor): (spatial pattern) AB/TU + MO2-sbds ZDB-PUB-080327-7; (position) AB/TU + MO1-sbds ZDB-PUB-080327-7; (position) AB/TU + MO3-sbds ZDB-PUB-080327-7; 3 more
- cisha (cytokine inducible SH2 containing protein a): (increased amount) WT + MO2-cisha ZDB-PUB-140520-13
- smad1 (SMAD family member 1): (decreased amount) WT + MO3-smad1 ZDB-PUB-140410-10
- csf1rb (colony stimulating factor 1 receptor, b): (decreased amount) csf1rb<re01/re01> ZDB-PUB-220104-25
- furina (furin, paired basic amino acid cleaving enzyme a): (decreased amount) furina<td204e/+> (AB) ZDB-PUB-150128-9
- unm_t30906: (increased amount) unm_t30906<t30906> (TU) ZDB-PUB-060606-1
- unm_t30965: (spatial pattern) unm_t30965<t30965> (TU) ZDB-PUB-060606-1
- csf3r (colony stimulating factor 3 receptor): (decreased amount) csf3r<mdu5/mdu5> ZDB-PUB-181127-16; (decreased amount) csf3r<mdu6/mdu6> ZDB-PUB-181127-16; (decreased amount) WT + MO1-csf3r ZDB-PUB-090116-21
- fbxo5 (F-box protein 5): (decreased amount) fbxo5<hi2648Tg/hi2648Tg> ZDB-PUB-090828-20
- rag1 (recombination activating 1): (increased amount) rag1<t26683/t26683> ZDB-PUB-090217-2
- smyd5 (SMYD family member 5): (increased amount) WT + CRISPR1-smyd5 ZDB-PUB-160706-4; (increased amount) WT + MO2-smyd5 ZDB-PUB-160706-4; (increased amount) WT + MO3-smyd5 ZDB-PUB-160706-4
- unm_t30848: (spatial pattern) unm_t30848<t30848> (TU) ZDB-PUB-060606-1
- pycard (PYD and CARD domain containing): (decreased amount) pycard<tpu5/tpu5> ZDB-PUB-250208-1
- il34 (interleukin 34): (decreased amount) il34<re03/re03> ZDB-PUB-220104-25
- plcg1 (phospholipase C, gamma 1): (decreased amount) plcg1<rj100/rj100> (TU) ZDB-PUB-121214-3; (immature) plcg1<rj100/rj100> (TU) ZDB-PUB-121214-3
- rnf4 (ring finger protein 4): (decreased amount) rnf4<rj108/rj108> ZDB-PUB-180418-6
- naca (nascent polypeptide associated complex subunit alpha): (absent) naca<t30953> (TU) ZDB-PUB-060606-1; (decreased amount) naca<t30953/t30953> ZDB-PUB-150929-13
- drll.3 (draculin-like, tandem duplicate 3): (decreased amount) AB + MO1-drll.3 ZDB-PUB-140724-10
- rigi (RNA sensor RIG-I): (decreased amount) AB + MO2-rigi ZDB-PUB-220520-14; (decreased distribution) AB + MO2-rigi ZDB-PUB-220520-14
- unm_t30815: (increased amount) unm_t30815<t30815> (TU) ZDB-PUB-060606-1
- smad9 (SMAD family member 9): (decreased amount) WT + MO1-smad9 ZDB-PUB-140410-10
- rad21a (RAD21 cohesin complex component a): (decreased amount) rad21a<nz171/+> ZDB-PUB-241117-7
- mfap4.2 (microfibril associated protein 4, tandem duplicate 2): (decreased amount) mfap4.2<imb5/imb5> ZDB-PUB-200719-10
- ak2 (adenylate kinase 2): (decreased amount) EKW + MO1-ak2 + MO2-ak2 ZDB-PUB-150708-3; (decreased amount) EKW + MO2-ak2 ZDB-PUB-150708-3; (decreased amount) EKW + MO1-ak2 ZDB-PUB-150708-3; 2 more
- etv5a (ETS variant transcription factor 5a): (decreased amount) TU + MO5-etv5a + MO5-tp53 ZDB-PUB-131112-9; (decreased amount) TU + MO5-etv5a ZDB-PUB-131112-9; (decreased amount) TU + MO6-etv5a ZDB-PUB-131112-9
- unm_t30800: (spatial pattern) unm_t30800<t30800> (TU) ZDB-PUB-060606-1
- nelfb (negative elongation factor complex member B): (increased amount) nelfb<zf3621/zf3621> (AB) ZDB-PUB-220413-14
- bcas2 (BCAS2 pre-mRNA processing factor): (decreased distribution) bcas2<hzu11/hzu11> (AB) ZDB-PUB-181130-2
- mpx (myeloid-specific peroxidase): (absent) mpx<t30963> (TU) ZDB-PUB-060606-1

Further genes annotated to more specific terms (119):
spi2 hax1 spi1b gbp4 zbtb11 nr4a3 alas1 socs1a unm_t31102 unm_t31504 duox unm_t31107 xbp1 atf3 unm_t31214 ptpn6 unm_t31311 unm_t31216 asxl1 nelfe unm_t31392 unm_t31303 unm_t31049 srp54 tet2
unm_t31387 ackr5 unm_t31051 mecom cebp1 nckap1l irf2bp2a uba1 fam76b unm_t31048 cdk9 unm_t30986 noc3l ltv1 unm_t31503 wdr1 hvcn1 ccnb1 unm_t31106 unm_t31105 csrnp1a unm_t31386 ncor2 ncor1 unm_t31141
vps45 unm_t31310 unm_t31453 usb1 dre-mir-462 dnaaf19 npsn unm_t31139 unm_t31352 unm_t31390 cftr trim33 gfi1aa unm_t31213 cebpa mir142a dre-mir-731 unm_t31389 med12 spint1a unm_t31138 saa unm_t31301 unm_t31505 unm_t31104
camk4 racgap1 clasp2 irf2bp2b nelfa unm_t31388 unm_t30983 unm_t31242 prst unm_t31422 unm_t30982 unm_t31046 septin15 spag6 drc9 ada2b unm_t31215 elmo1 unm_t31312 mecp2 linc-tr nlrc3l myb prkdc unm_t31302
irf4a socs3b osm rac2 smoc2 unm_t30985 etv6 unm_t31423 smarcd2 runx1 pax9 unm_t31140 s1pr4 ism1 irf8 tpd52 unm_t31421 kdm1a unm_t31047
